Organism: Homo sapiens
Source: Harmonizome dataset CCLE Cell Line Gene Expression Profiles
Set type: cell line
Association: gene-cell line associations by differential expression of gene across cell lines
Measurement: gene expression by microarray

High expression (458):
PRM2, APEX2, NOVA2, RASIP1, WDR87, CST8, TSR2, LOC339807, FASN, LOC286359, CSF3, FAS-AS1, FAM120C, CXCL6, GNL3L, GPR45, SLC6A7, CASP16P, ABHD16B, TWF2, SPRN, EVX1, TSSK6, IRGC, CLDN11,
IL11, CXCL5, SSBP4, LHX5, THAP7-AS1, NEU2, PRR34, ZNRF4, TGM6, ATAD3C, KCNK13, NPY4R, MIR1-1HG, HDAC10, CDKN2A-AS1, LOC100506457, TEX44, FLJ32154, C10orf62, GAS2L2, RSPO1, ABTB2, PICSAR, ECSCR, CD300LG,
SGCZ, FAM47C, CTRB2, CCDC197, SPATA3, MAGED2, FGF13, CXCL3, LRIG1, LOC653160, GABRQ, SPMAP1, OXSR1, TRIM11, CELA2A, SLC34A1, POLR1A, C20orf141, AVPR1B, SPPL2C, HPR, GPR78, STIMATE, GPR25, MTNR1B,
LOC643923, NUDC, SCAP, LINC00029, FAM99B, ZNF843, GDNF, LOC151174, LINC00421, FUT2BP, USP12, LINC00482, TMEM190, LTB4R2, PLCB3, DUSP21, GPT, LMAN1L, HSD11B1, SHH, ADAMTSL5, UBXN1, ARSF, HAS1, SPEM2,
CACNG1, ACTRT2, SLC9A3, VWA5B1, SLC22A6, PLK5, GSG1L, LOC145694, C19orf25, CNIH3, SLC7A4, ADGRL4, CBARP, GPAM, CXCL1, LOC100131496, IL36B, ACTL7B, PYY2, APOA4, LOC100506175, NODAL, SPATC1, REC114, MRPL55,
DSCR10, CIBAR1-DT, GJD3, CPLANE2, RIPOR3, CRYBB2, SLC25A5, KRT3, HRC, DCDC2B, POFUT2, MBL1P, SLX9, PRPH2, TMED8, LRRC43, H1-7, CXCR1, WDFY2, MAGEC2, PGLYRP1, RASGRF1, GRIK1, PRR35, PAGE5,
CHRNG, GGN, TREX2, PCP2, ROBO4, KY, CSF2, COL27A1, SEMA7A, TMEM158, LOC100128374, GCGR, PRR30, RGMB, SFTPC, IGLV4-3, C3P1, STEAP1B, SCUBE1, CLDN14, KCNIP3, BCL2L10, PLCH2, ADM2, AQP7,
KCNK16, FADS2, NXNL1, BRK1, AOC4P, GPR4, ISY1, LOC340107, RBPJL, MMP17, LSMEM2, CLUH, SSPOP, GAB4, ZNF414, GP9, ITPRID1, CHRND, ZNF837, SLC5A8, TOX2, PTGER1, LOC100505622, TNIP1, MYL7,
CFAP100, IGFN1, FADS1, FAM50A, MAPT-AS1, KRTAP11-1, LRRC3, TMEM105, EXOSC3, HAPLN2, FAM50B, GRIN1, SPACDR, RIN1, SLC19A1, UROC1, PIAS4, ZSCAN10, GPR68, GNAT1, LINC02878, DDX10, REG1B, FHAD1, FOXD1,
PDE7B, TRPA1, KCNH3, AP3D1, PSKH2, PHKA1-AS1, OBP2B, NCDN, MAP3K10, HCG9, LOC100505570, LINGO3, DHDDS, MAT2A, LENEP, SLC26A1, SCTR, CYMP, CFAP45, PRDM12, MAP7D3, MIP, NTN3, OXT, FFAR1,
DRD2, TMPRSS15, LY6G6E, KPNA3, MYH7, CSH2, IQSEC3, GZMM, SDS, C11orf86, TSSK3, GALNTL5, ARL6IP4, BARHL1, ATG7, CEP164, MAP7D1, CDH20, CCL8, CIMAP1D, DNMT3L, SMOC1, POM121L12, C2CD4C, POU2F2,
CCN4, KRTAP5-9, NECTIN3-AS1, ZACN, RAX, C9orf50, IL1B, WDR74, ATP8A2, TFAM, ANKRD24, CELA3B, MAGEC1, SCAND2P, MYL3, CTDNEP1, LOC100126784, TBX15, AWAT1, TRPC2, TUSC2, NOSIP, RNF7, LOC100506585, KIAA1614,
STAB1, APOA5, PLXNA1, GUCA2B, TBC1D26, IQCF3, ASAP1-IT1, PRKACA, ACIN1, RTEL1-TNFRSF6B, TEKT5, C19orf44, PELO, MED22, COL20A1, MOGAT2, IFI44, TRAV8-3, MARCO, ZNF385D, FST, CHIA, HOATZ, GATAD2A, TAF12,
OR52D1, ZP1, TPSD1, DRD4, ARPC4, C1orf174, COL13A1, CCKAR, SLC16A8, LLGL1, PEX5L-AS2, SH2D6, CMKLR1, TAS2R7, EPN2, CHADL, PLEKHN1, ALAS2, RGS3, CCL11, C14orf180, PTPRG, HTR7, NEURL4, CARTPT,
LOC100507351, H4C13, SKI, PSMD13, IL6, OR1F2P, KRT83, DTX2P1-UPK3BP1-PMS2P11, LOXHD1, LOC151121, SPAG7, ARHGAP22, MPIG6B, TCF21, KHDC3L, CFAP54, TBC1D21, NCOR2, MTLN, SHBG, WNK3, COX6A2, CUBN, SLC5A5, LOC100505774,
SENP3, BAG3, CCNP, MATN1, RAB2A, GRWD1, DKC1, LINC00687, MOCS1, IPPK, NDOR1, VWA7, DHX16, MGC34800, CYP2A7, IGHV3-9, GALR3, SYT15, KLF16, LMNB2, PLAU, RRS1, NLRP6, ADAMTSL1, LHX4,
GIPC3, TVP23C, OSTF1, ATAD3B, VPS9D1, GADD45GIP1, CACNA2D3, MATN4, TMEM160, LINC02915, TNK2, SNX17, MSANTD1, C22orf31, CIITA, ACO1, LOC100130548, PSMB5, MIR23AHG, ESM1, MYH13, FCN3, RNF151, POLR2L, ZNRD2,
SNX18, INSL3, KCTD19, CLK3, SIRT6, CACNA1I, SSR4P1, LY6G6F, APCDD1L, FATE1, LOC100505498, PDX1, RAB31, NPBWR1, C1orf35, ZNF710, FGF6, ADGRA1, MRGPRG-AS1, LAMB4, CRYAA, C1GALT1C1, USHBP1, FNDC8, HIGD1B,
THRAP3, C1QTNF4, MRPS28, FGF8, MPPED1, SLC20A1, MEG3, CFAP47

Low expression (263):
LZTR1, KDM5C, GGPS1, WDPCP, COG7, TIPARP-AS1, THAP7, OPALIN, SNORC, LHFPL3, CCR7, ZNF398, CYP4Z1, LOC113230, GNAT2, GPC2, SPINK7, ZNF541, TAS2R10, PPP4R3B, RBL2, HS3ST2, KCTD13, CNTNAP5, MED14,
KRTAP4-1, PP12719, ZFX, ZDHHC11, LOC388942, ZNF547, FBXW11, MNX1, MAZ, LRRC72, XPNPEP3, ARAF, LRRC37A3, ALDH3A1, ADAM21, LOC90784, UBA1, ZNF138, ZNF117, NCAN, SLAMF6, TRIM52, THAP2, SULT1A1, KAT8,
SHANK3, PCMTD2, LOC100507291, IFT70A, KRT24, TM4SF4, R3HDM2, CTSK, ZXDB, SLC9B1, ATP6V1E2, KRT6A, ASB12, ZNF213, ATL2, SLC46A1, ASH2L, FAM30A, PARN, BMF, TAAR8, CACNB3, RBAK, LITAF, ALDH5A1,
TMEM212, SLC13A5, TFAP2D, ZNF18, PARP16, CSN1S2AP, BTBD2, ARIH1, C9orf152, SPDYA, ZNF232, LAX1, ZNF669, C17orf67, ZNF273, ERCC6L2, FSCN3, MYO3A, IREB2, RAB3C, SLC25A17, ZRSR2, USP9X, CDKN2AIP, ZNRF2,
GKN2, POT1, OFD1, DGKB, H3-3B, LEKR1, PIAS1, ZNF124, ERMN, DEFB125, CYP2C9, BTBD8, FRS2, VPS33A, KRABD5, SEC24B-AS1, LOC401068, PPP1R14C, ERFE, ZNF397, EFNA3, B3GALNT2, CARD18, HNRNPU, LOC100287896,
OR12D3, HOXA2, ZSWIM2, INAFM1, ZNF12, TADA1, PMF1, SMARCB1, NSD3, ZNF182, IGSF8, AHCYL2, TAS2R38, EIF1AX, IQCK, SURF1, ARL8A, KANSL1-AS1, MLF2, PIGX, CD1A, ZNF672, TXLNG, ZNF652, MAK,
PSMC2, MOSPD2, CSTPP1, TBCE, LOC400620, UBN2, CNOT6L, HS3ST4, CPLANE1, NUCB1, HOMER2, UPK1A, PTPN4, IDH2, DDX17, MIA2, PEG3, IGSF5, ZNF607, MARCHF6, LOC100652931, PHYHIPL, LOC643072, MGC16142, MAP3K2,
PPP1R36, PRMT9, FRRS1L, DELEC1, BBLN, PCGF3, SCIN, IFNAR2, SDHC, TIMM17B, ZNF670, LOC151760, LOC100130705, GRPR, CELSR2, HCRTR1, NOP14-AS1, VAC14, SMARCE1, KRABD1-AS1, ADIPOR1, EPHX1, AMN1, DEFB123, KCND2,
FOXO4, ZKSCAN5, MMP20, SKAP1, PHKB, DBR1, ATOSA, ZNF92, AQP11, ZNF554, CYYR1, OR6W1P, ZNF767P, STXBP5L, CCSAP, UBC, PHACTR3, MTFMT, RNASE2, BBC3, ASB7, ZNF385A, DSCAM-AS1, PEX12, PLK1,
SMC1A, IGFL2, TP53INP1, PSG2, MIF4GD, H2AC15, RAD21-AS1, ZBTB39, STRN4, LONP2, HIPK3, SERPINA9, SPMIP3, C5, HTRA4, ZC3H6, LRRC39, ZKSCAN1, FARP2, ACSBG2, CYP2R1, AHI1-DT, LINC02961, TOB1, ROGDI,
PCGF1, AACSP1, THAP9, ZNF263, CDKL1, PRKCSH, CNFN, SMIM19, TCN1, IFNK, VPS52, TSACC, C1orf105

Gene set: CH157MN
cell line derived from central nervous system (Cancer Cell Line Encyclopedia)
